Organism: Homo sapiens
Source: SynGO

Annotated genes (4):
- CLSTN1 (calsyntenin 1): PMID 24966372 (intacttissue, cultneuron, confocal, patchclamp, field, wb, knockout, antibody)
- MAPK10 (mitogen-activated protein kinase 10): PMID 23838184 (cultneuron, confocal, rnai, overexpression, antagonist)
- RAB8A (RAB8A, member RAS oncogene family): PMID 15297461 (intacttissue, cultneuron, confocal, patchclamp, overexpression)
- SACM1L (SAC1 like phosphatidylinositide phosphatase): PMID 23838184 (cultneuron, nonneuron, confocal, wb, generic, rnai, overexpression, antagonist, antibody)

Synaptic term: neurotransmitter receptor transport to postsynaptic membrane
GO term: GO:0098969
